microRNA set: chemokine binding (GO:0019956)
Species: Homo sapiens
Database: miEAA, GO Annotations indirect mature

microRNAs (136):
hsa-miR-101-3p, hsa-miR-103a-3p, hsa-miR-107, hsa-miR-1206, hsa-miR-124-3p, hsa-miR-1273h-3p, hsa-miR-1276, hsa-miR-1284, hsa-miR-1305, hsa-miR-132-3p, hsa-miR-140-5p, hsa-miR-144-3p, hsa-miR-1468-3p, hsa-miR-152-3p, hsa-miR-152-5p, hsa-miR-155-5p, hsa-miR-15a-5p, hsa-miR-15b-5p, hsa-miR-16-5p, hsa-miR-181c-3p, hsa-miR-1827, hsa-miR-186-5p, hsa-miR-192-5p, hsa-miR-195-3p, hsa-miR-195-5p,
hsa-miR-196a-3p, hsa-miR-1976, hsa-miR-199a-3p, hsa-miR-199b-3p, hsa-miR-203a-3p, hsa-miR-205-3p, hsa-miR-215-5p, hsa-miR-219b-3p, hsa-miR-221-3p, hsa-miR-222-5p, hsa-miR-2278, hsa-miR-2467-3p, hsa-miR-25-3p, hsa-miR-26b-3p, hsa-miR-302a-5p, hsa-miR-302f, hsa-miR-3122, hsa-miR-3129-5p, hsa-miR-3140-3p, hsa-miR-3148, hsa-miR-3153, hsa-miR-32-5p, hsa-miR-3529-3p, hsa-miR-363-3p, hsa-miR-3664-3p,
hsa-miR-367-3p, hsa-miR-3671, hsa-miR-3678-3p, hsa-miR-3686, hsa-miR-3691-3p, hsa-miR-376a-3p, hsa-miR-376b-3p, hsa-miR-3913-3p, hsa-miR-3913-5p, hsa-miR-3927-3p, hsa-miR-3929, hsa-miR-3935, hsa-miR-424-5p, hsa-miR-4291, hsa-miR-4310, hsa-miR-4433a-3p, hsa-miR-4478, hsa-miR-450a-1-3p, hsa-miR-451b, hsa-miR-4524a-5p, hsa-miR-4524b-5p, hsa-miR-4643, hsa-miR-4649-3p, hsa-miR-4659a-3p, hsa-miR-4659b-3p,
hsa-miR-466, hsa-miR-4668-5p, hsa-miR-4670-3p, hsa-miR-4695-5p, hsa-miR-4699-5p, hsa-miR-4722-5p, hsa-miR-4729, hsa-miR-4768-3p, hsa-miR-4789-3p, hsa-miR-485-5p, hsa-miR-489-3p, hsa-miR-495-3p, hsa-miR-497-5p, hsa-miR-5003-3p, hsa-miR-503-5p, hsa-miR-506-5p, hsa-miR-510-5p, hsa-miR-512-5p, hsa-miR-514a-3p, hsa-miR-514b-3p, hsa-miR-545-3p, hsa-miR-548c-3p, hsa-miR-548p, hsa-miR-5589-3p, hsa-miR-562,
hsa-miR-5688, hsa-miR-5690, hsa-miR-5695, hsa-miR-5697, hsa-miR-577, hsa-miR-582-5p, hsa-miR-600, hsa-miR-607, hsa-miR-6074, hsa-miR-627-3p, hsa-miR-646, hsa-miR-6504-3p, hsa-miR-6513-5p, hsa-miR-6516-5p, hsa-miR-665, hsa-miR-6733-5p, hsa-miR-6739-5p, hsa-miR-6808-5p, hsa-miR-6831-5p, hsa-miR-6838-5p, hsa-miR-6853-3p, hsa-miR-6884-5p, hsa-miR-6893-5p, hsa-miR-7-1-3p, hsa-miR-7-2-3p,
hsa-miR-708-3p, hsa-miR-7109-3p, hsa-miR-7157-5p, hsa-miR-7160-5p, hsa-miR-759, hsa-miR-887-5p, hsa-miR-892c-5p, hsa-miR-92a-3p, hsa-miR-92b-3p, hsa-miR-936, hsa-miR-940
